ZKSCAN4 (zinc finger with KRAB and SCAN domains 4)
Homo sapiens, ChEA3 tissue library, skin

Content: genes co-expressed with the factor in samples of this tissue

Co-expressed genes (300):
SDHCP2, RP11-160N1.11, MARK2P9, CH17-248H7.3, SPACA4, RP11-505K9.3, PFN1P6, CROCCP5, RP11-37J13.1, RP11-330M2.3, CTD-2108O9.4, GAPDHP26, AC002486.2, RP11-386B13.1, RPL12P5, OR9I1, MPPE1P1, AC007395.4, BET1P1, WARS1P1, RPL17P45, MOCS1P1, RP11-622A1.1, PDC, CCNE1,
AC136352.3, RP11-326K13.2, PRR13P7, RP11-265B8.5, RP11-1217F2.9, ANKS6, RP11-621H8.1, TXNRD3, RP11-177N22.2, DCLK3, PRDX3P3, AC007389.2, SOX30, NENFP1, RPS24P12, FOXD4L1, RP11-374M1.9, CNPY4, AC004980.10, CTD-2547E10.3, RP11-68E19.1, RP1-253B10.1, ANKFY1, XTBD1P2, RP3-419C19.2,
RP1-102G20.2, PAIP1, RP11-252P18.1, LRRC37A16P, RP11-1217F2.1, NRBF2P1, MAP1LC3BP1, AC016292.3, RP11-326C3.4, KARS1P1, RP11-737O24.3, RANP3, RP11-477J21.2, CBLIF, BRD7, RPS26P54, HTR7P1, RPL23AP26, CCT4P2, EIF4EP3, AC006014.7, RPL22P18, AC000081.2, ARMC8P1, RP11-712B9.6,
RPS23P6, AC005077.8, RP11-307E17.9, KRT18P25, HMGN1P20, CCNQP1, RP3-461P17.6, RP11-428P16.3, TBC1D23, RP11-438P9.1, ZNF12, HMGN4, RP5-1047A19.6, OR7E21P, CTC-571O20.1, BLACE, DBNDD2, HENMT1, EIF4BP1, RPS26P28, ZNF792, CD24P4, CCNQP2, POLR1E, RP11-51L5.1,
CSTF2, ARMC10P1, EBNA1BP2, ZNF391, RP5-1136G2.1, GOT2P2, RP11-71B7.1, CNN2P7, GABRA6, RP11-363H12.1, MTHFD2P6, POPDC1, MRPL35P3, ZSCAN12P1, MYL6BP1, PRB3, ADO, DAZAP2, RP11-529F4.1, RPS18P9, OSGEPL1, LINC03041, RP11-147K6.1, RP11-815I22.1, HOXD12,
TVP23CP1, AC093850.1, RP11-39E3.5, GOLGA8VP, VDAC1, ABBA01000934.1, EEF1DP4, RP11-925D8.1, RP11-109N23.6, IGLV5-52, RP11-77G22.2, AC009133.22, ETFRF1, TTC4, ZNF552, TMEM176A, BMS1, CTC-512J12.7, ASS1P5, NANOGNBP2, ANXA2R, RP3-399J4.1, RRH, RP11-19G24.2, AC002056.3,
OSCAR, BUD31P2, RP11-457K10.2, RP11-851M3.1, GJA9, HNRNPA1P42, RP3-388M5.8, CTD-2545M3.6, NIFKP6, C8orf88, RP11-3J10.7, RP11-435F17.3, LMAN2L, RAB43P1, RP11-12D5.5, RP11-536C10.1, XKR8, LRRC37A15P, RPL7P39, RBM4, ZNF510, LLNLR-285B5.1, PUM3, CCDC127, RP11-5A11.2,
AC006028.11, NOL10, CKLF-CMTM1, CTD-2547E10.6, RP11-681H10.1, DNAI3, CTA-714B7.4, ZNF783, RP11-234A1.1, NVL, RPLP1P11, RP11-381E24.1, ELP6, DNAAF8, PHYHD1, LSMEM1, AC092106.2, RP11-513D4.1, RP11-425L10.1, HMGB3P4, MUSK, GLUD1P2, TTC31, PCNA, TMPRSS7,
KCNS1, KRT18P60, RP11-132M7.2, RP11-612J15.3, EMC9, MRPL19, FLYWCH2, RP11-51L5.3, XXBAC-BPG248L24.12, HMGN1P26, NSUN5, POLR3A, ZNF816-ZNF321P, VMA12, PPIAP32, RP11-224O19.5, EIF3D, CMTM3, DHDDS, RP3-468K18.6, TRIM60P14, PRPSAP1, AATF, RP11-641C17.3, PLEKHF1,
RP11-792A8.1, RP11-403I13.4, SNRPBP1, RPS2P1, SLC7A5P1, TJAP1, CTD-2349B8.1, RP11-752G15.4, RP11-386I23.1, CTD-2587H24.1, DEPDC7, RP11-404P21.9, RPS11P7, ZNF174, AC006077.4, ANKRD16, RP11-49I11.2, POMGNT1, PMS2P2, CTD-3199J23.6, API5, STOML2, RPL30P2, CFL1P6, SHPK,
ZNF830, RP13-88F20.1, RAB33A, PCGF1, CTD-2544L4.1, DCBLD1, USP42, RP11-32B5.1, NR2F6, TPRKBP2, RP1-228P16.1, RPL17P2, GNPDA1, KRT19P1, RFT1, RPL23AP36, PIGZ, SPAG11B, RP11-320A16.1, DDX47, SAMM50, RP11-140C5.3, RPSAP7, IGF2BP2, HDAC3,
GOLGA8DP, RP11-398A8.1, AC007389.1, TP53, SPACDR, RP11-791G16.4, RP11-4M23.7, RP5-961K14.1, ARL6IP1P1, COX4I1, RPS15P5, HNRNPA1P67, FAN1, EIF5AP4, B4GALT6, RPL23AP15, ZNF71, RPL7P44, FANCE, CTD-2013N17.1, SFXN4, MRPS28, OR7E59P, AC073063.10, RP11-113C12.4
